GO term: cargo adaptor activity
Species: Dictyostelium discoideum
Database: Gene Ontology annotations
Description: Binding directly to the structural scaffolding elements of a vesicle coat (such as clathrin or COPII), and bridging the membrane, cargo receptor, and membrane deformation machinery.
Identifier: GO:0140312
Parent terms: is a protein-macromolecule adaptor activity
Child terms with annotated genes: clathrin-cargo adaptor activity (10)
Aspect: molecular function
Evidence codes: IBA biological aspect of ancestor

Genes annotated directly (4):
- ap4e1 (adaptin N-terminal domain-containing protein): enables, IBA
- cog3 (Sec34-like family protein): enables, IBA
- vps29 (metallophosphoesterase domain-containing protein): contributes to, IBA
- vps35 (vacuolar sorting protein 35): contributes to, IBA

Further genes annotated to more specific terms (10):
apm2, apm1, ap1s2, ap1s1, apm3, apm4, ap1g1, ap2a1-1, ap2s1, ap2a1-2
